Disease: Halitosis
Species: Rattus norvegicus
Database: Rat Genome Database disease ontology annotations
Description: An offensive, foul breath odor resulting from a variety of causes such as poor oral hygiene, dental or oral infections, or the ingestion of certain foods.
Identifier: DOID:9000977
Synonyms: Halitoses
Parent terms: is a Digestive Signs and Symptoms
Child terms with annotated genes: Extraoral Halitosis due to Methanethiol Oxidase Deficiency (1)
Evidence codes: ISO sequence orthology

Genes annotated directly (4):
- Cdk13 (cyclin-dependent kinase 13): ISO from ClinVar PMID:25741868
- Selenbp1 (selenium binding protein 1): ISO from CTD PMID:29255262
- Spink1 (serine peptidase inhibitor, Kazal type 1): ISO from ClinVar PMID:10691414
- Syt1 (synaptotagmin 1): ISO from ClinVar PMID:25741868
